Akr1d1
Mus musculus, miEAA, miRTarBase mature

microRNAs (6):
- mmu-miR-582-3p
- mmu-miR-142a-3p
- mmu-miR-3471
- mmu-miR-139-5p
- mmu-miR-5112
- mmu-miR-3961
